# protein-glutamine gamma-glutamyltransferase activity (GO:0003810)

Organism: Rattus norvegicus
Source: miEAA, GO Annotations indirect mature

microRNAs (2):
- rno-miR-181a-5p
- rno-miR-218a-5p
